Gene list: Inh L2 VIP SLC6A16 - Brain
Species: Homo sapiens
Database: Enrichr library HuBMAP ASCTplusB augmented 2022
Set type: marker genes of a cell type
Resource: https://hubmapconsortium.github.io/ccf-asct-reporter/

Genes (102):
- ADAM23 (ADAM metallopeptidase domain 23)
- ADGRL2 (adhesion G protein-coupled receptor L2)
- ADGRL3 (adhesion G protein-coupled receptor L3)
- AKT3 (AKT serine/threonine kinase 3)
- ANK2 (ankyrin 2)
- ANO5 (anoctamin 5)
- APC (APC regulator of Wnt signaling pathway)
- ARHGEF9 (Cdc42 guanine nucleotide exchange factor 9)
- ARMC2 (armadillo repeat containing 2)
- ARMCX4 (armadillo repeat containing X-linked 4)
- ARNT2 (aryl hydrocarbon receptor nuclear translocator 2)
- ATL1 (atlastin GTPase 1)
- ATP9A (ATPase phospholipid transporting 9A)
- ATRNL1 (attractin like 1)
- B3GALT1 (beta-1,3-galactosyltransferase 1)
- B3GALT2 (beta-1,3-galactosyltransferase 2)
- C1orf21 (chromosome 1 open reading frame 21)
- CAMSAP2 (calmodulin regulated spectrin associated protein family member 2)
- CCDC181 (coiled-coil domain containing 181)
- CDH8 (cadherin 8)
- CDK14 (cyclin dependent kinase 14)
- CLASP2 (cytoplasmic linker associated protein 2)
- CSRNP3 (cysteine and serine rich nuclear protein 3)
- DCC (DCC netrin 1 receptor)
- DCHS2 (dachsous cadherin-related 2)
- DCLK1 (doublecortin like kinase 1)
- DGKI (diacylglycerol kinase iota)
- DIXDC1 (DIX domain containing 1)
- DMXL2 (Dmx like 2)
- DNAAF11 (dynein axonemal assembly factor 11)
- DPY19L2 (dpy-19 like 2)
- DRP2 (dystrophin related protein 2)
- DZIP1 (DAZ interacting zinc finger protein 1)
- DZIP3 (DAZ interacting zinc finger protein 3)
- EPHA4 (EPH receptor A4)
- FAM169A (family with sequence similarity 169 member A)
- FAM171B (family with sequence similarity 171 member B)
- FAT3 (FAT atypical cadherin 3)
- FBXL2 (F-box and leucine rich repeat protein 2)
- FRY (FRY microtubule binding protein)
- FSD1L (fibronectin type III and SPRY domain containing 1 like)
- GAS2 (growth arrest specific 2)
- GPRASP3 (G protein-coupled receptor associated sorting protein family member 3)
- HECW2 (HECT, C2 and WW domain containing E3 ubiquitin protein ligase 2)
- KALRN (kalirin RhoGEF kinase)
- KATNAL1 (katanin catalytic subunit A1 like 1)
- KCNT2 (potassium sodium-activated channel subfamily T member 2)
- KIAA1549L (KIAA1549 like)
- KIF1B (kinesin family member 1B)
- KIF21A (kinesin family member 21A)
- KIF3A (kinesin family member 3A)
- LIN7A (lin-7 cell polarity scaffold A)
- LOC105370456 (uncharacterized LOC105370456)
- LRCH2 (leucine rich repeats and calponin homology domain containing 2)
- LRRC49 (leucine rich repeat containing 49)
- LRRTM4 (leucine rich repeat transmembrane neuronal 4)
- MAGI1 (membrane associated guanylate kinase, WW and PDZ domain containing 1)
- MAP2 (microtubule associated protein 2)
- MAP6 (microtubule associated protein 6)
- MAPK10 (mitogen-activated protein kinase 10)
- MDGA2 (MAM domain containing glycosylphosphatidylinositol anchor 2)
- MDH1B (malate dehydrogenase 1B)
- MMP16 (matrix metallopeptidase 16)
- MTMR7 (myotubularin related protein 7)
- NAALAD2 (N-acetylated alpha-linked acidic dipeptidase 2)
- NBEA (neurobeachin)
- NME5 (NME/NM23 family member 5)
- PABPC5 (poly(A) binding protein cytoplasmic 5)
- PAK3 (p21 (RAC1) activated kinase 3)
- PGAP1 (post-GPI attachment to proteins inositol deacylase 1)
- PLCB1 (phospholipase C beta 1)
- PLEKHM3 (pleckstrin homology domain containing M3)
- PNMA2 (PNMA family member 2)
- PPM1E (protein phosphatase, Mg2+/Mn2+ dependent 1E)
- PPM1L (protein phosphatase, Mg2+/Mn2+ dependent 1L)
- PRICKLE2 (prickle planar cell polarity protein 2)
- PURG (purine rich element binding protein G)
- RNF180 (ring finger protein 180)
- ROBO2 (roundabout guidance receptor 2)
- RUFY3 (RUN and FYVE domain containing 3)
- SACS (sacsin molecular chaperone)
- SCN8A (sodium voltage-gated channel alpha subunit 8)
- SESTD1 (SEC14 and spectrin domain containing 1)
- SLC16A14 (solute carrier family 16 member 14)
- SLC30A10 (solute carrier family 30 member 10)
- SLC44A5 (solute carrier family 44 member 5)
- SORBS2 (sorbin and SH3 domain containing 2)
- SRSF12 (serine and arginine rich splicing factor 12)
- ST6GALNAC5 (ST6 N-acetylgalactosaminide alpha-2,6-sialyltransferase 5)
- TECTA (tectorin alpha)
- TENM4 (teneurin transmembrane protein 4)
- THSD7A (thrombospondin type 1 domain containing 7A)
- TMEM178B (transmembrane protein 178B)
- TMEM232 (transmembrane protein 232)
- TRPC1 (transient receptor potential cation channel subfamily C member 1)
- TRPC4 (transient receptor potential cation channel subfamily C member 4)
- TUB (TUB bipartite transcription factor)
- WDR17 (WD repeat domain 17)
- ZBBX (zinc finger B-box domain containing)
- ZFYVE9 (zinc finger FYVE-type containing 9)
- ZNF214 (zinc finger protein 214)
- ZNF418 (zinc finger protein 418)
